# isolated microphthalmia 4

Organism: Danio rerio
Source: Alliance of Genome Resources disease annotations
Evidence codes: IEA electronic annotation

An isolated microphthalmia that has material basis in mutation in the GDF6 gene on chromosome 8q22.

Associated genes (2):
- gdf6a (growth differentiation factor 6a): implicated via orthology, IEA based on GDF6 (Hsa)
- gdf6b (growth differentiation factor 6b): implicated via orthology, IEA based on GDF6 (Hsa)

Identifier: DOID:0060836
Synonyms: MCOP4
Parent terms: is a monogenic disease; is a isolated microphthalmia
